# rhombomere 3 morphogenesis

Organism: Rattus norvegicus
Source: Gene Ontology annotations
Aspect: biological process
Evidence codes: ISO sequence orthology

The process in which the anatomical structure of rhombomere 3 is generated and organized. Rhombomeres are transverse segments of the developing rhombencephalon. Rhombomeres are lineage restricted, express different genes from one another, and adopt different developmental fates. Rhombomeres are numbered in an anterior to posterior order.

Genes annotated directly (1):
- Hoxa2 (homeobox A2): acts upstream of or within, ISO

Further genes annotated to more specific terms (1):
Egr2

Identifier: GO:0021658
Parent terms: is a rhombomere morphogenesis; part of rhombomere 3 development
Child terms with annotated genes: rhombomere 3 structural organization (1); rhombomere 3 formation (1)
